Cynocephalus volans: curated Gene Ontology annotations
Source: UniProt-GOA
Evidence codes: ISS sequence or structural similarity

mitochondrial inner membrane (cellular component, GO:0005743)
- MT-CYB (Cytochrome b): located in, ISS
